Organism: Homo sapiens
Source: Harmonizome dataset GO Molecular Function Annotations 2015
Set type: molecular function

Genes (25):
- ZDHHC21 (zDHHC palmitoyltransferase 21)
- ZDHHC19 (zDHHC palmitoyltransferase 19)
- ZDHHC3 (zDHHC palmitoyltransferase 3)
- ZDHHC20 (zDHHC palmitoyltransferase 20)
- ZDHHC8 (zDHHC palmitoyltransferase 8)
- YKT6 (YKT6 vesicular SNARE protein)
- ZDHHC22 (zDHHC palmitoyltransferase 22)
- ZDHHC2 (zDHHC palmitoyltransferase 2)
- ZDHHC6 (zDHHC palmitoyltransferase 6)
- ZDHHC16 (zDHHC palmitoyltransferase 16)
- ZDHHC9 (zDHHC palmitoyltransferase 9)
- ZDHHC15 (zDHHC palmitoyltransferase 15)
- ZDHHC14 (zDHHC palmitoyltransferase 14)
- ZDHHC7 (zDHHC palmitoyltransferase 7)
- ZDHHC23 (zDHHC palmitoyltransferase 23)
- ZDHHC18 (zDHHC palmitoyltransferase 18)
- ZDHHC13 (zDHHC palmitoyltransferase 13)
- ZDHHC4 (zDHHC palmitoyltransferase 4)
- ZDHHC11 (zDHHC palmitoyltransferase 11)
- ZDHHC11B (zDHHC palmitoyltransferase 11B (putative))
- ZDHHC1 (zDHHC palmitoyltransferase 1)
- ZDHHC17 (zDHHC palmitoyltransferase 17)
- ZDHHC24 (zDHHC palmitoyltransferase 24)
- ZDHHC12 (zDHHC palmitoyltransferase 12)
- ZDHHC5 (zDHHC palmitoyltransferase 5)

Set: protein-cysteine s-acyltransferase activity
Catalysis of the transfer of an acyl group to a sulfur atom on the cysteine of a protein molecule. (Gene Ontology, GO_0019707)
Link: http://amigo.geneontology.org/amigo/term/GO:0019707
